Talaromyces flavus: curated Gene Ontology annotations
Source: UniProt-GOA
Evidence codes: EXP inferred from experiment

beta-D-glucose oxidase activity (molecular function, GO:0046562)
- GOX (Glucose oxidase): enables, EXP PMID:18944912; enables, EXP PMID:8795208

cytoplasmic vesicle (cellular component, GO:0031410)
- GOX: located in, EXP PMID:18944912

extracellular region (cellular component, GO:0005576)
- GOX: located in, EXP PMID:18944912; located in, EXP PMID:8795208
